Organism: Homo sapiens
Source: Harmonizome dataset GAD Gene-Disease Associations
Set type: disease
Association: gene-disease associations curated from genetic association studies
Measurement: genetic association by data aggregation from genome-wide association and other genetic association studies

Genes (9):
ANKRD44, APOB, APOE, DPP4, FXR1, HS6ST3, NTM, PTPRT, RALA

Gene list: gallbladder diseases
